Organism: Drosophila melanogaster
Source: Gene Ontology annotations
Aspect: biological process
Evidence codes: IBA biological aspect of ancestor; IDA direct assay; IEA electronic annotation; IMP mutant phenotype; TAS traceable author statement

Genes annotated directly (24):
- Smox (Smad on X): involved in, IMP PMID:25255438; IEA
- Mad (Mothers against dpp): involved in, IEA
- myo (myoglianin): involved in, IMP PMID:25255438
- aru (arouser): involved in, IDA PMID:21658589
- Pak (p21-activated kinase): involved in, IMP PMID:15295021
- babo (baboon): involved in, IMP PMID:25255438
- EndoA (Endophilin A): involved in, IMP PMID:12196570; IMP PMID:16546084
- mir-313 (mir-313 stem loop): involved in, IMP PMID:21145002
- VGlut (Vesicular glutamate transporter): involved in, IBA
- Rab5 (Rab5): involved in, IMP PMID:12876219
- Fas2 (Fasciclin 2): involved in, TAS PMID:14630214
- scrib (scribble): involved in, IMP PMID:12151526
- Synj (Synaptojanin): involved in, IMP PMID:16546084
- Syt1 (Synaptotagmin 1): involved in, IMP PMID:16546084
- Khc-73 (Kinesin heavy chain 73): involved in, IMP PMID:21145002
- Actbeta (Activin-beta): involved in, IMP PMID:25255438
- mir-310 (mir-310 stem loop): involved in, IMP PMID:21145002
- daw (dawdle): involved in, IMP PMID:25255438
- sif (still life): involved in, TAS PMID:14630214; IEA
- spas (spastin): involved in, IEA
- mir-312 (mir-312 stem loop): involved in, IMP PMID:21145002
- shi (shibire): involved in, IMP PMID:16546084
- Sec8 (Secretory 8): involved in, IMP PMID:16351720
- mir-311 (mir-311 stem loop): involved in, IMP PMID:21145002

Further genes annotated to more specific terms (175):
ewg, Dysb, Pak3, unc-104, slo, Rab11, metro, gbb, mir-219, futsch, wit, Arfip, Yip1d1, Nedd4, spartin, CG11155, Octbeta1R, stau, clumsy, S6kII, Smn, mr, Syp, Eps-15, DIP-gamma,
GluRIIE, CkIIbeta, Snx16, raptor, dysc, Trpml, rictor, Arp3, Tao, Cip4, Atx2, PIP5K59B, sgg, mTor, btl, LanA, WASp, Ube3a, htl, Cdc42, ringer, CG42638, plum, wnd, Hem,
beta-Spec, Galphao, Akt, Yif1, Liprin-gamma, CaMKII, SkpA, Syn2, put, caz, Mob2, Fsn, tkv, simj, alpha-Spec, Arp2, Med, RtGEF, nmo, CASK, bchs, veli, Vav, Shab, Pi3K92E,
mir-34, Tip60, Ank2, Abp1, Sh, Cals, Nsf2, ena, Ten-m, Aplip1, sax, Strip, Rheb, Ekar, nwk, mir-315, dlg1, Sar1, cac, nanos, Synd, RhoGAP68F, Cdk5, Src42A, dpr11,
spin, rt, Rab1, Sec5, TBPH, pum, S6KL, Nf1, Rae1, mav, Liprin-beta, p38b, Sin1, scb, Grik, Nrx-1, cup, ppk11, Rab8, shv, Abl, mir-289, Dad, atl, drpr,
mnb, stj, kis, Lrrk, Cul5, Rab3-GAP, Src64B, Tbce, RhoGAP92B, Pi4KIIIalpha, gig, Srpk79D, ppk16, Syx4, trio, Octbeta2R, Cyfip, Cul2, cpb, Mob4, Rac1, Csk, Ypel, stan, Syn1,
GluRIIA, Ten-a, spict, Fak, Sdc, GluRIIB, gsb, Rab2, mir-958, Act57B, HSPC300, Kat60, KaiR1D, hiw, Spn, Nlg2, PICK1, Patr-1, Dg, mir-8, brat, Itgbn, dbo, Fmr1, mys

GO term: regulation of synapse structure or activity
Any process that modulates the physical form or the activity of a synapse, the junction between a neuron and a target (neuron, muscle, or secretory cell).
Identifier: GO:0050803
Parent terms: is a regulation of biological quality
Child terms with annotated genes: regulation of synapse organization (164); regulation of synaptic activity (16)
